Transcription factor: ZNF845 (zinc finger protein 845)
Species: Homo sapiens
Database: ChEA3 tissue library, cervix
Content: genes co-expressed with the factor in samples of this tissue

Co-expressed genes (300):
ZNF256, ZNF625, CREB1, PRSS3, COCH, ZNF525, ZNF718, TMEM265, TUBBP5, ZNF404, P2RY1, FABP5P7, MGAT2, IVL, FOXA2, MAL2, ZNF322, AC027612.6, ZNF137P, SPOPL, MALL, GPN1, MOCS1, RCAN3, FAM91A1,
SCEL, C3orf38, IFT70A, UCHL3, ZNF32, ANO1, FGF11, RAET1L, NLRP3P1, TTC6, ROCK1, CTNNBIP1, MTURN, BRMS1L, RP11-453E17.3, PCDHA12, CERS6, BMS1P10, ZFP90, KIAA0040, ZNF28, THSD1, GJB4, MAP9, RP11-611O2.3,
EPB41L5, NSFL1C, SCN9A, ERICH2, SPTLC1P1, SYNJ2BP, RP11-255H23.2, MNAT1, RP11-204M4.2, AKTIP, RP11-794P6.2, ANKRD6, HOXA9, CSNK2A3, MRPS31P4, OR1H1P, AL135791.1, AC098826.5, TMEM191A, SAA1, YTHDF3, IL9R, FLG, MFAP3L, SRP54-AS1,
TMEM260, DPY19L4, NT5C1B, NCK2, AP003419.11, CSNK1A1, ZNF415, SYNJ2BP-COX16, ANKRD18EP, KIZ, RP11-402P6.9, IDS, CLCA3P, RP11-611L7.2, RP11-618P13.1, LRRC8B, RNASE7, KCNIP4, GPR15LG, RP11-1223D19.2, TEX21P, CDC42EP3, EHBP1, ADIRF, ZNF550,
TPTE2P1, SLC18A2, RAB27B, RP11-248C1.3, HNRNPA1P62, OGFRL1, TBC1D14, STX6, TPTE2P6, TP53TG3D, SEPTIN7P6, GRM5, ARK2N, LINC00431, SAA2, OVOL1, FAM25G, TET1, BBOF1, CIDEC, SCAMP1, CSNK1G1, HSD3BP5, THBS4, ZNF883,
GNRHR, GUCY1A1, LNX1, RPL23AP32, RASA4DP, UGT2B7, IQUB, RP1-152L7.5, GJB5, LCE3D, SLC16A12, AC244489.1, MED6, RP11-113D6.10, CTD-2666L21.1, TSTD3P, HOXB2, FAM90A1, REP15, CTXND1, FAM91A3P, SCN3A, CA3, NCOR1P1, ERLEC1P1,
ETNK2, ZNF57, GLUD2, FAM25BP, ANKRD18CP, PTENP1, DASS-23B5.1, RNF2, SH3BP1, OR10AB1P, FAM90A26, FAM25A, RNASE4, AC093724.2, LINC03124, ZNF337, ZFP92, RP11-848P1.9, SBSN, RPL23AP49, AC010547.9, SSPN, RPS21P4, RPSAP41, CLVS2,
PTCHD3P1, DDIT4L, FMO2, FSIP1, CYP4F25P, SMAD1, HOXA3, RP11-475I24.9, FKBP4P1, ADH1A, RP11-89K11.1, CD177, TFF3, OR2C3, RPS4Y1, ARL2BP, RAB18, RP11-262H14.11, RPL7L1P1, RP11-903H12.5, UBE2Q2P1, RP11-211N8.3, NEFL, PRKG1, ASXL3,
STARD5, RP11-17M15.2, CAPN3, MYOT, CD27, HSD3BP4, RAI2, CKS1BP7, RP11-146B14.1, CUL5, KRT2, ZCCHC18, ZNF808, GSTM5, TRIL, PRPF18, CPEB2, RP11-266K4.1, PLXNA4, BMS1P12, APBA1, ABCB4, FXYD2, UBE2Q2P16, SMURF2P1,
OR10Y1P, CARD11, AC009120.3, AC092835.2, CCDC181, FXYD6, UBE2L4, MTTP, SPINK7, ATP10D, LRRC37A6P, OSTN, OR2A20P, SMIM10L2A, WEE2, PCGF3, RP13-33H18.1, SUGT1P1, TMEM61, SUGT1, RP11-748H22.1, TNNI3K, OR5BA1P, KCNC2, ZNF512,
RP11-844P9.2, ZNF729, LMOD1, MRPL35P3, CRISPLD1, RP11-756A22.7, FREM1, MUCL3, ADH1C, ACSM1, CH17-13I23.3, IGSF22, ARSL, GJB6, TEX26, C6orf47, ACOT6, TSSK1B, BMS1P21, FGF14, ANKRD20A17P, RP11-301M17.1, KCNE2, HMGN2P15, ST13P15,
SAA2-SAA4, SFTA2, CSPG4P5, RFLNA, DPYS, TMEM191B, RP11-522B15.6, AC096579.13, LINC02881, CELF6, FIGNL2, SYT14P1, ZCCHC12, RAB11FIP2, OR5BK1P, RP11-553K23.2, CIBAR1, ZNF518A, ANKRD40, RP11-815J4.6, RP11-15B24.3, DEFB109D, RP11-182J1.14, CBR3, ADAD2
